phenylketonuria
Caenorhabditis elegans, Alliance of Genome Resources disease annotations

An amino acid metabolic disorder that is characterized by a mutation in the gene for the hepatic enzyme phenylalanine hydroxylase (PAH), rendering it nonfunctional.

Identifier: DOID:9281
Synonyms: atypical phenylketonuria; atypical PKU; BH4 deficiency; classical phenylketonuria; Folling's disease; Folling Disease
Parent terms: is a Metabolic Brain Diseases, Inborn; is a amino acid metabolic disorder
Child terms with annotated genes: BH4-deficient hyperphenylalaninemia C (1); BH4-deficient hyperphenylalaninemia D (1); BH4-deficient hyperphenylalaninemia A (1); BH4-deficient hyperphenylalaninemia B (1)
Evidence codes: IEA electronic annotation; IMP mutant phenotype

Associated genes (12):
- bli-3 (Dual oxidase 1): implicated, IMP PMID:18460651
- ctl-1 (Catalase-2): marker via orthology, IEA based on Cat (Rno)
- ctl-2 (Peroxisomal catalase 1): marker via orthology, IEA based on Cat (Rno)
- ctl-3 (Catalase): marker via orthology, IEA based on Cat (Rno)
- gspd-1 (Glucose-6-phosphate 1-dehydrogenase): marker via orthology, IEA based on G6pd (Rno)
- ifa-1 (Intermediate filament protein A;Intermediate filament protein ifa-1): marker via orthology, IEA based on Nefh (Rno)
- ifa-3 (Intermediate filament protein ifa-3): marker via orthology, IEA based on Nefh (Rno)
- K07F5.16 (J domain-containing protein): implicated via orthology, IEA based on DNAJC12 (Hsa)
- pah-1 (Phenylalanine-4-hydroxylase): implicated, IMP PMID:18460651; IMP (tm520) PMID:18460651 | implicated via orthology, IEA based on Hn (Dme), PAH (Hsa), Pah (Mmu)
- ptps-1 (Putative 6-pyruvoyl tetrahydrobiopterin synthase): implicated via orthology, IEA based on PTS (Hsa)
- qdpr-1 (Dihydropteridine reductase): implicated via orthology, IEA based on QDPR (Hsa)
- Y62E10A.13 (Phosphoserine phosphatase): marker via orthology, IEA based on Psph (Rno)

Further genes annotated to more specific terms (2):
cat-4, pcbd-1
